large ribosomal subunit
Homo sapiens, Harmonizome dataset GO Cellular Component Annotations 2023

The larger of the two subunits of a ribosome. Two sites on the ribosomal large subunit are involved in translation, namely the aminoacyl site (A site) and peptidyl site (P site). (Gene Ontology, GO_0015934)

Link: http://amigo.geneontology.org/amigo/term/GO:0015934
Set type: cellular component
Association: gene-cellular component associations from curated gene annotations
Measurement: association by literature curation

Genes (53):
RPL10, RPL10A, RPL10L, RPL11, RPL12, RPL13, RPL13A, RPL14, RPL15, RPL17, RPL18, RPL18A, RPL19, RPL21, RPL22, RPL23A, RPL24, RPL26, RPL26L1, RPL27, RPL27A, RPL28, RPL29, RPL3, RPL30,
RPL31, RPL32, RPL34, RPL35, RPL35A, RPL36, RPL36AL, RPL37, RPL37A, RPL38, RPL39, RPL39L, RPL39P5, RPL3L, RPL4, RPL41, RPL5, RPL6, RPL7, RPL7A, RPL7L1, RPL8, RPL9, RPLP0, RPLP0P6,
RPLP1, RPLP2, UBA52
